# ZER1

Organism: Homo sapiens
Source: miEAA, NPInter mature

microRNAs (24):
- hsa-miR-1204
- hsa-miR-1207-3p
- hsa-miR-148b-3p
- hsa-miR-15a-3p
- hsa-miR-15b-3p
- hsa-miR-16-1-3p
- hsa-miR-1827
- hsa-miR-184
- hsa-miR-195-3p
- hsa-miR-198
- hsa-miR-3191-3p
- hsa-miR-331-3p
- hsa-miR-424-3p
- hsa-miR-4256
- hsa-miR-4292
- hsa-miR-497-3p
- hsa-miR-503-5p
- hsa-miR-615-3p
- hsa-miR-650
- hsa-miR-661
- hsa-miR-6838-5p
- hsa-miR-762
- hsa-miR-920
- hsa-miR-92b-3p
